Gene set: TANESPIMYCIN
Species: Homo sapiens
Database: Harmonizome dataset DGIdb Drug Targets 2026
Description: A 19-membered macrocyle comprising geldanamycin with its 17-methoxy substituent replaced by an allylamino group. It is a potent inhibitor of heat shock protein 90 (Hsp90). A less toxic analogue than geldanamycin, it induces apoptosis and displays antitumor effects. (Chemical Entities of Biological Interest Ontology, CHEBI_64153)
Link: https://dgidb.org/results?searchType=drug&searchTerms=TANESPIMYCIN
Set type: drug
Association: protein-drug associations by data aggregation and curation
Measurement: association by data aggregation

Genes (12):
- HSP90AB1 (heat shock protein 90 alpha family class B member 1)
- XIAP (X-linked inhibitor of apoptosis)
- CDK4 (cyclin dependent kinase 4)
- HSP90AA1 (heat shock protein 90 alpha family class A member 1)
- HIF1A (hypoxia inducible factor 1 subunit alpha)
- RET (ret proto-oncogene)
- JAK2 (Janus kinase 2)
- MTOR (mechanistic target of rapamycin kinase)
- PIK3CA (phosphatidylinositol-4,5-bisphosphate 3-kinase catalytic subunit alpha)
- TP53 (tumor protein p53)
- GMNN (geminin DNA replication inhibitor)
- AR (androgen receptor)
